# Tuft cells

Organism: Mus musculus
Source: PanglaoDB
Organ: GI tract
Germ layer: Endoderm

Canonical markers (38):
- Gnat3 (G protein subunit alpha transducin 3)
- Klf3 (Kruppel-like transcription factor 3 (basic))
- Asic5 (acid-sensing ion channel family member 5)
- Tslp (thymic stromal lymphopoietin)
- Gng13 (guanine nucleotide binding protein (G protein), gamma 13)
- Siglecf (sialic acid binding Ig-like lectin F)
- Nradd (neurotrophin receptor associated death domain)
- Cdhr2 (cadherin-related family member 2)
- Ffar3 (free fatty acid receptor 3)
- Atoh1 (atonal bHLH transcription factor 1)
- Irag2 (inositol 1,4,5-triphosphate receptor associated 2)
- Camk2b (calcium/calmodulin-dependent protein kinase II, beta)
- Fabp1 (fatty acid binding protein 1, liver)
- Avil (advillin)
- Il13ra1 (interleukin 13 receptor, alpha 1)
- Sox9 (SRY (sex determining region Y)-box 9)
- Irf7 (interferon regulatory factor 7)
- Tubb5 (tubulin, beta 5 class I)
- Gfi1b (growth factor independent 1B)
- Sucnr1 (succinate receptor 1)
- Il4ra (interleukin 4 receptor, alpha)
- Il17rb (interleukin 17 receptor B)
- Plcb2 (phospholipase C, beta 2)
- Nrep (neuronal regeneration related protein)
- Espn (espin)
- Cd24a (CD24a antigen)
- Il25 (interleukin 25)
- Rac2 (Rac family small GTPase 2)
- Ptgs1 (prostaglandin-endoperoxide synthase 1)
- Klf6 (Kruppel-like transcription factor 6)
- Rgs2 (regulator of G-protein signaling 2)
- Ptprc (protein tyrosine phosphatase receptor type C)
- Alox5 (arachidonate 5-lipoxygenase)
- Pou2f3 (POU domain, class 2, transcription factor 3)
- Trpm5 (transient receptor potential cation channel, subfamily M, member 5)
- Drd3 (dopamine receptor D3)
- Dclk1 (doublecortin-like kinase 1)
- Tas1r3 (taste receptor, type 1, member 3)
